Compound: L-796568
Species: Homo sapiens
Database: Probes & Drugs

Targets (9):
- ADRB1 (adrenoceptor beta 1): biochemical pActivity 6.0; cellular pActivity 5.48
- ADRB2 (adrenoceptor beta 2): biochemical pActivity 6.17; cellular pActivity 5.63
- ADRB3 (adrenoceptor beta 3): cellular pActivity 8.44
- CACNA1C (calcium voltage-gated channel subunit alpha1 C): biochemical pActivity 5.77
- CYP2C9 (cytochrome P450 family 2 subfamily C member 9): biochemical pActivity 4.62
- CYP2D6 (cytochrome P450 family 2 subfamily D member 6 (gene/pseudogene)): biochemical pActivity 4.96
- CYP3A4 (cytochrome P450 family 3 subfamily A member 4): biochemical pActivity 5.03
- KCNH2 (potassium voltage-gated channel subfamily H member 2): biochemical pActivity 6.66
- SLC6A4 (solute carrier family 6 member 4): cellular pActivity 5.3
